Methionine adenosyltransferase deficiency
Homo sapiens, Enrichr library Rare Diseases AutoRIF ARCHS4 Predictions

Set type: genes associated with a disease
Resource: https://amp.pharm.mssm.edu/geneshot/

Genes (200):
ADH1A HPX ITIH3 HP AADAC UGT1A9 DPYS CYP2C8 CFHR5 GJB1 C3P1 CYP2B6 FCN2 APOC3 CYP2D6 RARRES2 MBL2 HGD APOA5 MTND4P20 GNMT MASP2 SLC25A47 UGT1A4 GLYCTK
CYP4F2 APOF LPA TAT GYS2 PCK2 C4A F9 RBP5 GLYATL1 ABCB11 CYP8B1 INHBC SORD SLC28A1 FGA ALDH4A1 ADH1C UGT2B7 RGN PRODH2 APCS FETUB TMPRSS6 C8A
SERPINF2 HPD GBP7 RP5-966M1.6 C4BPA ACOT12 FMO3 PROC GPT PAH HGFAC OSGIN1 ORM1 CERS2 SEC16B FTCD AGT ABCG5 NR1I2 APOH AMDHD1 F13B ANG PLG ITIH4
SLC2A2 GCGR PIPOX CYP2C18 PON1 UGT2B15 CFHR1 FGL1 F2 AKR1C4 HAO2 CYP2C9 CFHR4 EHHADH C9 AMBP ABCB4 MLXIPL C1S C8B CFH CPB2 UGT2B4 BHMT2 CYP2A6
CYP4A11 AGXT2 SLC10A1 PC UGT1A3 OTC C2 RP11-35N6.6 MST1 ADH4 VTN SERPINA4 SAA4 AGXT SLC22A1 NECTIN2 FGG PGLYRP2 STEAP3 SLC39A14 SULT2A1 ASGR2 POR G6PC1 SLC38A3
SHMT1 SLC22A10 MTARC2 BAAT AOX1 A1BG SLC22A7 RBP4 FGB OGDHL PLGLB2 BHMT CFB C4B AZGP1P1 KNG1 ACSM2A F12 GCKR SERPIND1 HABP2 ALB APOC2 CRYAA APOC1
SLCO1B1 KLKB1 TF CFHR3 UROC1 ANGPTL3 SERPINC1 EPHX1 F11 CYP4A22 MAT1A C3 ACSM5 C5 SERPINA11 F7 ABCG8 HPN GLYAT DMGDH ACOX2 UGT2B10 SARDH TDO2 HSD17B6
SERPINA1 AFM ORM2 SERPING1 TFR2 ADH6 C6 ARG1 CYP2E1 GATM ITIH1 HYAL1 ASL CFHR2 HAO1 NAT2 ACSM2B HPR APOC4-APOC2 APOC4 SDS HRG PCYT2 DAO RP4-608O15.3
